# autocrine signaling

Organism: Sus scrofa
Source: Gene Ontology annotations
Aspect: biological process
Evidence codes: IBA biological aspect of ancestor; IEA electronic annotation

Signaling between cells of the same type. The signal produced by the signaling cell binds to a receptor on, and affects a cell of the same type.

Genes annotated directly (3):
- FZD1 (frizzled class receptor 1): involved in, IEA
- HILPDA (hypoxia inducible lipid droplet associated): involved in, IBA
- S100A9 (S100 calcium binding protein A9): involved in, IBA

Identifier: GO:0035425
Synonyms: autocrine signalling
Parent terms: is a cell-cell signaling
